Organism: Homo sapiens
Source: MSigDB 2026.2.Hs, Human Phenotype Ontology

Members (20):
ARVCF COL1A1 COL1A2 COMT FLNB GP1BB HIRA JMJD1C KDM6B LBR NOTCH2 NOTCH3 RREB1 SEC24C SH2B1 SIK3 TBX1 UFD1 ZIC1 ZIC4

Set: HP_PLATYBASIA
Platybasia. A developmental malformation of the occipital bone and upper end of the cervical spine, in which the latter appears to have pushed the floor of the occipital bone upward such that there is an abnormal flattening of the skull base. [https://orcid.org/0000-0002-0736-9199]
Exact source: HP:0002691
